# Sarcopterygii

Organism: Mus musculus
Source: miEAA, MirGeneDB node locus precursor

microRNAs (1):
- mmu-mir-599
